Organism: Mus musculus
Source: Alliance of Genome Resources disease annotations
Evidence codes: IEA electronic annotation

Associated genes (1):
- Iba57 (IBA57 iron-sulfur cluster assembly factor): implicated via orthology, IEA based on IBA57 (Hsa)

Disease: multiple mitochondrial dysfunctions syndrome 3
A multiple mitochondrial dysfunctions syndrome that is characterized by loss of previously acquired developmental milestones in the first months or years of life, and has material basis in autosomal recessive inheritance of homozygous mutation in the iron-sulfur cluster assembly factor IBA57 gene on chromosome 1q42.
Identifier: DOID:0080135
Synonyms: IBA57 deficiency; MMDS3
Parent terms: is a autosomal recessive disease; is a multiple mitochondrial dysfunctions syndrome
